Glutaric Aciduria Type I
Homo sapiens, SMPDB, Enrichment Map gene sets

Identifier: SMP0000186

Genes (13):
AADAT, AASS, ACAT1, ALDH7A1, DHTKD1, DLD, DLST, ECHS1, GCDH, HADH, PIPOX, SLC25A2, SLC7A2
